# ABpraaapp

Organism: Caenorhabditis elegans
Source: Alliance of Genome Resources curated wild-type expression

embryonic cell

Genes expressed here (5):
- elt-6 (Transcription factor elt-6): (Nematoda Life Stage, in situ reporter) PMID:11532911
- ten-1 (EGF-like domain-containing protein;Teneurin-1;Tox-GHH domain-containing protein): (Nematoda Life Stage, in situ reporter) PMID:15936327
- hlh-2 (Helix-loop-helix protein hlh-2): (Nematoda Life Stage, immunohistochemistry) PMID:9187144
- egl-18 (Putative transcription factor egl-18): (Nematoda Life Stage, in situ reporter) PMID:11532911
- pes-1 (Forkhead box protein pes-1): (Nematoda Life Stage, in situ reporter) PMID:8162851

Identifier: WBbt:0006716
Parent terms: is a embryonic cell
